Organism: Mus musculus
Source: miEAA, miRWalk GO mature

microRNAs (4):
- mmu-miR-15a-5p
- mmu-miR-184-3p
- mmu-miR-199a-3p
- mmu-miR-101a-3p

microRNA set: GO0046697 decidualization
